extrinsic component of mitochondrial inner membrane
Gallus gallus, Gene Ontology annotations

The component of mitochondrial inner membrane consisting of gene products and protein complexes that are loosely bound to one of its surfaces, but not integrated into the hydrophobic region.

Identifier: GO:0031314
Parent terms: is a extrinsic component of organelle membrane; part of mitochondrial inner membrane
Aspect: cellular component
Evidence codes: IEA electronic annotation

Genes annotated directly (2):
- COQ8A (coenzyme Q8A): is active in, IEA
- COQ2 (coenzyme Q2, polyprenyltransferase): is active in, IEA

Genes annotated directly: located in, IEA (5):
- COQ3 (coenzyme Q3, methyltransferase)
- COQ4 (coenzyme Q4)
- COQ5 (coenzyme Q5, methyltransferase)
- COQ6 (coenzyme Q6, monooxygenase)
- COQ7 (coenzyme Q7, hydroxylase)
